spontaneous synaptic transmission
Rattus norvegicus, Gene Ontology annotations

The low level of synaptic transmission that occurs via spontaneous neurotransmitter release into the synaptic cleft in the absence of a presynaptic action potential.

Identifier: GO:0098814
Synonyms: basal synaptic transmission
Parent terms: is a chemical synaptic transmission
Child terms with annotated genes: spontaneous neurotransmitter secretion (7)
Aspect: biological process
Evidence codes: IEA electronic annotation; IMP mutant phenotype; ISO sequence orthology; ISS sequence or structural similarity

Genes annotated directly (2):
- Cbln2 (cerebellin 2 precursor): involved in, ISS; IEA; ISO
- Nsg1 (neuronal vesicle trafficking associated 1): involved in, IMP PMID:15911354

Further genes annotated to more specific terms (7):
Doc2a, Stx1b, Rims1, Rims2, Rph3a, Syt1, Doc2b
